Organism: Homo sapiens
Source: Harmonizome dataset COSMIC Cell Line Gene CNV Profiles
Set type: cell line
Association: gene-cell line associations by copy number variation of gene across cell lines
Measurement: copy number variation by microarray

High copy number (39):
FFAR1, LSR, CD22, USF2, LOC100128682, FFAR2, MAG, MIR5196, HAMP, CHST8, KCTD15, CEBPG, CEBPA-DT, PEPD, CEBPA, CACNB1, STAC2, RPL19, PLEKHF1, MED1, FBXL20, C19orf12, URI1, CCNE1, CDK12,
ZPBP2, NEUROD2, PPP1R1B, STARD3, TCAP, PNMT, MIR4728, GRB7, ERBB2, MIEN1, PGAP3, IKZF3, DERL1, FFAR3

Low copy number (16):
MATN2, DUSP16, PPFIA2, SI, CREBL2, SMYD3, NAALADL2, CYP2A6, HLA-H, HLA-J, SIGLEC14, MIR4767, PUDP, LOC649352, STS, HCG4B

Gene set: MKN7
A immortal human stomach-derived cell line cell that has the characteristics: c-erbB-2 expressing gastric adenocarcinoma. Differentiated type. (Cell Line Ontology, CLO_0050805)
